Kinase: TTBK2 (tau tubulin kinase 2)
Species: Homo sapiens
Database: KEA3, mentha library
Content: binding partners from mentha

Interacting proteins (10):
- CEP164 (centrosomal protein 164)
- COPS5 (COP9 signalosome subunit 5)
- CRK (CRK proto-oncogene, adaptor protein)
- FKBP15 (FKBP prolyl isomerase family member 15)
- GABARAPL2 (GABA type A receptor associated protein like 2)
- KLHL12 (kelch like family member 12)
- MCM2 (minichromosome maintenance complex component 2)
- PTEN (phosphatase and tensin homolog)
- TTBK1 (tau tubulin kinase 1)
- ZWINT (ZW10 interacting kinetochore protein)
